# Acquired Hypothyroidism

Organism: Homo sapiens
Source: Harmonizome dataset DisGeNET Gene-Disease Associations
Set type: disease
Association: gene-disease associations curated from genetic association studies
Measurement: genetic association by data aggregation from genome-wide association and other genetic association studies

Genes (12):
BRD2 CTLA4 FSHR GH1 GNAS NKX2-1 PSMB9 SLC26A4 SLCO1C1 TPO TSHR VEGFA

Link: https://www.disgenet.org/browser/0/1/0/C0700502
